GO term: protein localization to endoplasmic reticulum
Species: Saccharomyces cerevisiae S288C
Database: Gene Ontology annotations
Description: A process in which a protein is transported to, or maintained in, a location within the endoplasmic reticulum.
Identifier: GO:0070972
Synonyms: protein localisation in endoplasmic reticulum; protein localization in endoplasmic reticulum; protein localization in ER
Parent terms: is a protein localization to organelle
Child terms with annotated genes: maintenance of protein localization in endoplasmic reticulum (14)
Aspect: biological process
Evidence codes: IMP mutant phenotype

Genes annotated directly (1):
- KAR2 (Hsp70 family ATPase KAR2): involved in, IMP PMID:1996357

Further genes annotated to more specific terms (14):
BST1, EMP24, EPS1, ERD1, ERD2, ERP1, ERP2, ERP3, ERP4, RER1, TCB1, TCB2, TCB3, YOS9
